GO term: negative regulation of TORC1 signaling
Species: Candida dubliniensis CD36
Database: Gene Ontology annotations
Description: Any process that stops, prevents or reduces the frequency, rate or extent of TORC1 signaling.
Identifier: GO:1904262
Synonyms: down regulation of TORC1 signal transduction; down regulation of TORC1 signaling; down-regulation of TORC1 signal transduction; down-regulation of TORC1 signaling; downregulation of TORC1 signal transduction; downregulation of TORC1 signaling
Parent terms: is a negative regulation of TOR signaling; is a regulation of TORC1 signaling
Regulates: negatively regulates TORC1 signaling
Aspect: biological process
Evidence codes: IEA electronic annotation

Genes annotated directly: acts upstream of or within, IEA (7):
- CD36_71910 (uncharacterized protein)
- GCN2 (serine/threonine-protein kinase)
- SNF1 (AMP-activated serine/threonine-protein kinase catalytic subunit)
- CD36_26130 (uncharacterized protein)
- TSC2 (Tsc2p)
- GCN3 (translation initiation factor eIF2B subunit alpha)
- CD36_04530 (uncharacterized protein)
